abnormal brainstem morphology
Mus musculus, Mouse Genome Informatics, Mammalian Phenotype annotations of single-gene genotypes

any structural anomaly of the stalk-like part of the brain that comprises the midbrain (aka mesencephalon), the pons (aka pons Varolii), and the medulla oblongata, and connects the cerebral hemispheres with the cervical spinal cord

Identifier: MP:0005277
Synonyms: abnormal brain stem morphology; abnormal truncus encephali morphology
Parent terms: is a abnormal brain morphology
Child terms with annotated genes: abnormal medulla oblongata morphology (30); abnormal pons morphology (49); abnormal midbrain morphology (156); abnormal Raphe nucleus morphology (1); abnormal brainstem copper level (1)

Genes whose perturbation gives this phenotype (36):
- Glb1 (galactosidase, beta 1): Glb1<tm1Adz>/Glb1<tm1Adz> PMID:15687347
- Dst (dystonin): Dst<Gt(E182H05)Wrst>/Dst<Gt(E182H05)Wrst> PMID:27693510; Dst<dt-23Rbrc>/Dst<dt-23Rbrc> PMID:27693510
- Ids (iduronate 2-sulfatase): Ids<tm1Muen>/Y PMID:17876721
- Man2b1 (mannosidase 2, alpha B1): Man2b1<tm1Psa>/Man2b1<tm1Psa> PMID:10400983
- Psap (prosaposin): Psap<tm2Suz>/Psap<tm2Suz> PMID:11371512; Psap<tm1Juma>/Psap<tm1Juma> PMID:17353235
- Xrcc6 (X-ray repair cross complementing 6): Xrcc6<tm1Fwa>/Xrcc6<tm1Fwa> PMID:10716994
- Slc17a5 (solute carrier family 17 (anion/sugar transporter), member 5): Slc17a5<tm1Lex>/Slc17a5<tm1Lex> PMID:20007460
- Aspa (aspartoacylase): Aspa<tm1Mata>/Aspa<tm1Mata> PMID:10894262
- Asic3 (acid-sensing ion channel 3): Asic3<tm1Pho>/Asic3<tm1Pho> PMID:17531389
- Pla2g6 (phospholipase A2, group VI): Pla2g6<m1Sein>/Pla2g6<m1Sein>
- Hsd11b1 (hydroxysteroid 11-beta dehydrogenase 1): Hsd11b1<tm1Yko>/Hsd11b1<tm1Yko> PMID:11274359
- Arhgef2 (Rho/Rac guanine nucleotide exchange factor 2): Arhgef2<Gt(IST13976A8)Tigm>/Arhgef2<Gt(IST13976A8)Tigm> PMID:28453519
- Igf1r (insulin-like growth factor I receptor): Igf1r<tm1Arge>/Igf1r<tm1Arge> PMID:8402901
- Hoxb2 (homeobox B2): Hoxb2<tm3.2Fmr>/Hoxb2<tm3.2Fmr> PMID:23408898
- Fkrp (fukutin related protein): Fkrp<tm1Itl>/Fkrp<tm1Itl> PMID:20675713
- Casp3 (caspase 3): Casp3<tm1Flv>/Casp3<tm1Flv> PMID:8934524
- Scn2a (sodium channel, voltage-gated, type II, alpha): Scn2a<tm1Mml>/Scn2a<tm1Mml> PMID:10827969
- Cacna1a (calcium channel, voltage-dependent, P/Q type, alpha 1A subunit): Cacna1a<tg-rol>/Cacna1a<tg-rol> PMID:6167317
- Lig4 (ligase IV, DNA, ATP-dependent): Lig4<tm1Fwa>/Lig4<tm1Fwa> PMID:10716994
- Asic2 (acid-sensing ion channel 2): Asic2<tm1.1Lzd>/Asic2<tm1.1Lzd> PMID:17531389
- Mafb (MAF bZIP transcription factor B): Mafb<tm1Mhs>/Mafb<tm1Mhs> PMID:14513037
- Svbp (small vasohibin binding protein): Svbp<em1Mjom>/Svbp<em1Mjom> PMID:31363758
- Pitpna (phosphatidylinositol transfer protein, alpha): Pitpna<tm1Vab>/Pitpna<tm1Vab> PMID:12788952; Pitpna<Gt(OST1152)Lex>/Pitpna<Gt(OST1152)Lex> PMID:12788952
- Atp1b2 (ATPase, Na+/K+ transporting, beta 2 polypeptide): Atp1b2<tm1Msch>/Atp1b2<tm1Msch> PMID:7525597
- Grin1 (glutamate receptor, ionotropic, NMDA1 (zeta 1)): Grin1<tm1Stl>/Grin1<tm1Stl> PMID:8313466; Grin1<tm2Slab>/Grin1<tm1.1Slab> PMID:12657691
- Hydin (HYDIN, axonemal central pair apparatus protein): Hydin<hy3>/Hydin<hy3> PMID:18250199
- Ppargc1a (peroxisome proliferative activated receptor, gamma, coactivator 1 alpha): Ppargc1a<tm1Dpk>/Ppargc1a<tm1Dpk> PMID:15760270
- Eif4h (eukaryotic translation initiation factor 4H): Eif4h<Gt(Ex279)Byg>/Eif4h<Gt(Ex279)Byg> PMID:22234171
- Rhot1 (ras homolog family member T1): Rhot1<tm1.2Jmsu>/Rhot1<tm1.2Jmsu> PMID:25136135
- Pikfyve (phosphoinositide kinase, FYVE type zinc finger containing): Pikfyve<Gt(AT0926)Wtsi>/Pikfyve<Gt(AT0926)Wtsi> PMID:23047693
- Usp14 (ubiquitin specific peptidase 14): Usp14<nmf375>/Usp14<nmf375>
- cod (cerebellar outflow degeneration): cod/cod
- Sod2 (superoxide dismutase 2, mitochondrial): Sod2<tm1Cje>/Sod2<tm1Cje> PMID:9462746; Sod2<tm1Cje>/Sod2<tm1Cje> PMID:15721992
- Cln3 (CLN3 lysosomal/endosomal transmembrane protein, battenin): Cln3<tm1Nbm>/Cln3<tm1Nbm> PMID:10527801
- Kif1b (kinesin family member 1B): Kif1b<tm1Noh>/Kif1b<tm1Noh> PMID:11389829
- Clcn2 (chloride channel, voltage-sensitive 2): Clcn2<tm1Tjj>/Clcn2<tm1Tjj> PMID:17567819

Further genes annotated to more specific terms (201):
Adgrg1, Adh7, Agtpbp1, Aktip, Ambra1, Anapc15, Ap3b1, Apaf1, Apc, Ascl1, Atoh1, Atp2b2, Atp7a, Atrn, Bag6, Bax, Bbox1, Bcl2, Bdnf, Bhlhe22, Bicd2, Cacna2d2, Calu, Casp2, Casp9,
Cbll, Ccdc85c, Ccnf, Cd247, Cdkn1c, Cecr2, Cfap206, Chrnb2, Cit, Clcf1, Cntfr, Cntnap4, Cripto, Csnk2a1, Cycs, Dbx1, Dcc, Dennd1a, Dkk1, Dlg5, Dscam, Dync2i1, Dync2i2, Dyrk1a, Eef1d,
Efcab3, En1, En2, Erbb3, Erf, Esr2, Fgf17, Fgf8, Fgfr1, Foxb1, Foxc1, Fuz, Galc, Gas2l2, Gbx2, Gli3, Gpr37, Grid2, Grn, Hdc, Hgs, Hhat, Hipk2, Hnrnph2, Hoxa1,
Hoxa2, Hoxb1, hpc, Hsd17b7, Htt, hy1, Hyou1, Ift88, Il17rd, Il6, inad, Inpp5e, Ireb2, Kat2a, Kat6b, Katnip, Kcnj6, Kcnq2, Kdm2b, Kdm6b, Kif2a, L1cam, Laptm4b, Lef1, Lemd2,
Lhx1, Lmnb1, Lmx1b, Lpo, Lrp6, Luzp1, Magee2, Mid1, Mks1, Mtor, Mycbp2, Mycn, Myh10, Myo9a, Naglu, Napa, Ndufs4, Nefl, Nek1, Nfib, Ngfr, Nmnat2, Nodal, Npas3, Npc1,
Nr4a2, Nrp1, Ntf3, Ntn1, Ntrk2, oh, Olig3, Otof, Otx1, Otx2, Pak1ip1, Park7, Pax2, Pax5, Pax6, Pcdha, Pdzd8, Phox2a, Phox2b, Pign, Pitx3, Pomgnt1, Pou4f1, Pou4f2, Prkn,
Psph, Pygo2, Ranbp1, Rap1gds1, Rasa3, Rax, Rfx4, Rnd3, Rnf180, Rora, Rpgrip1l, Scrib, Scube1, Shh, Six3, Smad1, Smad9, Smarcb1, Smg9, Smpd1, Snx3, Sos1, Spp1, Sptan1, Ssbp3,
st, Strbp, Suz12, Tal2, Taok1, Tenm2, Tfap2d, tip, Tmem67, Tor1a, Trappc9, Trim71, Tubb2b, Tulp3, Ube4b, Uchl1, Uchl5, Ulk4, Unc5c, Vac14, Vangl2, Vegfa, Vps35, Wnt1, Zfp423,
Zic3
